# DNA replication

Organism: Mus musculus
Source: PANTHER Pathway, Enrichment Map gene sets
Note: members projected from human orthologs

Genes (17):
Top2b, Rfc1, Pold2, Prim1, Rfc2, Top1, Rfc4, H3c8, Pold1, Pola1, Dna2, H3-3b, Pcna, Top2a, Rfc5, Rpa2, Rfc3

Identifier: P00017
